utilization of nitrogen source: decreased rate (ammonium sulfate)
Candida albicans SC5314, Candida Genome Database phenotype annotations

Parent terms: is a utilization of nitrogen source: decreased rate

Genes whose perturbation gives this phenotype (1):
- TOR1 (phosphatidylinositol kinase-related protein kinase): reduction of function, heterozygous diploid, classical genetics, repressing conditions (+doxycycline) PMID:35687592
